Gene group: Mitochondrial complex iv - supernumerary subunits (MCIV-S)
Species: Drosophila melanogaster
Database: FlyBase gene groups
Identifier: FBgg0001687
Parent terms: subgroup of Mitochondrial complex iv subunits (MCIV)

Members (19):
- COX6CL (Cytochrome c oxidase subunit 6C-like)
- COX4L (Cytochrome c oxidase subunit 4-like)
- COX6B (Cytochrome c oxidase subunit 6B)
- COX4 (Cytochrome c oxidase subunit 4)
- COX5B (Cytochrome c oxidase subunit 5B)
- ND-MLRQ (NADH dehydrogenase (ubiquinone) MLRQ subunit)
- COX6AL2 (Cytochrome c oxidase subunit 6A-like 2)
- COX7C (Cytochrome c oxidase subunit 7C)
- COX7AL2 (Cytochrome c oxidase subunit 7A-like 2)
- levy (levy)
- COX7B (Cytochrome c oxidase subunit 7B)
- COX7A (Cytochrome c oxidase subunit 7A)
- COX5BL (Cytochrome c oxidase subunit 5B-like)
- cype (cyclope)
- COX8 (Cytochrome c oxidase subunit 8)
- COX6AL (Cytochrome c oxidase subunit 6A-like)
- COX5A (Cytochrome c oxidase subunit 5A)
- COX7CL (Cytochrome c oxidase subunit 7C-like)
- COX7AL (Cytochrome c oxidase subunit 7A-like)
